Gene list: CTCF_K562_hg19_6 (part 1 of 2)
Species: Homo sapiens
Database: Harmonizome dataset ENCODE Transcription Factor Binding Site Profiles
Set type: transcription factor binding site profile
Association: gene-transcription factor binding site profile associations by binding of transcription factor near transcription start site of gene in cell line
Measurement: transcription factor DNA-binding by ChIP-seq

Genes (5961):
A2ML1, AAA1, AAAS, AADAT, AAMDC, AANAT, AARS2, AASDHPPT, AATF, ABCA15P, ABCA17P, ABCA2, ABCA3, ABCB10, ABCB6, ABCB8, ABCC10, ABCC4, ABCC5, ABCD1, ABCD4, ABCF2, ABCF3, ABCG1, ABHD14A,
ABHD14A-ACY1, ABHD14B, ABHD15, ABHD18, ABHD3, ABHD5, ABHD6, ABHD8, ABI1, ABITRAM, ABLIM3, ABR, ABT1, ABTB2, ABTB3, ACAD10, ACAD11, ACADVL, ACAP3, ACAT2, ACBD4, ACBD5, ACBD6, ACBD7, ACCS,
ACHE, ACIN1, ACO1, ACOT13, ACOX1, ACP2, ACRV1, ACSF2, ACSM1, ACSS2, ACTB, ACTL10, ACTL6A, ACTL7B, ACTL8, ACTL9, ACTR1A, ACTR1B, ACTR3C, ACVR1C, ACVR2A, ACVR2B, ACY1, ADAM12, ADAM15,
ADAM17, ADAM30, ADAM8, ADAMTS10, ADAMTS14, ADAMTS16, ADAMTS17, ADAMTS3, ADAMTS7, ADAMTS9, ADAMTS9-AS2, ADAMTSL2, ADAMTSL4, ADAMTSL5, ADCK2, ADCK5, ADCY4, ADD2, ADGB, ADGRB2, ADGRB3, ADGRE2, ADGRE5, ADGRG3, ADIRF,
ADISSP, ADK, ADM, ADNP, ADORA1, ADORA2B, ADPGK, ADPRM, ADPRS, ADRA1B, ADRA2A, ADRA2B, ADRB3, ADRM1, ADSL, ADSS1, ADSS2, AEN, AFDN, AFDN-DT, AFF1, AFG3L2, AFMID, AFP, AFTPH,
AGA, AGAP1, AGAP2, AGAP3, AGBL1, AGBL3, AGFG1, AGO1, AGO2, AGRN, AGTRAP, AHCY, AHCYL1, AHSA1, AHSG, AIF1L, AIG1, AIPL1, AIRIM, AJAP1, AJM1, AJUBA, AK2, AK9, AKAP1,
AKAP12, AKAP8L, AKR1B15, AKR7A2P1, ALAD, ALAS1, ALDH1A2, ALDH1B1, ALDH3B1, ALDH5A1, ALDH9A1, ALG10, ALG10B, ALG11, ALG13, ALG1L1P, ALG3, ALG5, ALG8, ALG9, ALK, ALKAL2, ALKBH1, ALKBH2, ALKBH4,
ALKBH5, ALKBH8, ALOX12P2, ALOX5, ALOXE3, ALPK3, ALPL, ALS2CL, AMHR2, AMIGO2, AMIGO3, AMZ1, ANAPC1, ANAPC13, ANAPC2, ANGEL1, ANGPT1, ANGPTL4, ANKHD1, ANKHD1-EIF4EBP3, ANKIB1, ANKLE1, ANKLE2, ANKMY1, ANKRD10,
ANKRD11, ANKRD13B, ANKRD13D, ANKRD16, ANKRD17, ANKRD18DP, ANKRD19P, ANKRD2, ANKRD20A5P, ANKRD26, ANKRD28, ANKRD29, ANKRD30BL, ANKRD31, ANKRD36, ANKRD36B, ANKRD39, ANKRD42, ANKRD46, ANKRD50, ANKRD52, ANKRD53, ANKRD6, ANKRD63, ANO3,
ANO5, ANO6, ANO8, ANO9, ANP32B, ANP32E, ANTKMT, ANTXR1, ANXA11, ANXA2P2, ANXA2R, ANXA5, ANXA7, AOC2, AP1AR, AP1G2, AP1M1, AP1S2, AP2A2, AP3B1, AP3M1, AP3M2, AP4B1, AP4E1, AP5S1,
APAF1, APBA1, APBA2, APBA3, APBB2, API5, APLP2, APOA1, APOA5, APOB, APOBEC1, APOBEC3B, APOBEC3C, APOC2, APOC4, APOC4-APOC2, APOD, APOE, APOL2, APOL5, APOM, APOO, APRT, AQP10, AQP3,
AQP6, AQP7, AQR, ARAF, ARAP1, ARC, ARCN1, ARF3, ARF4, ARF5, ARFGAP2, ARFGEF2, ARFIP1, ARFRP1, ARG2, ARHGAP12, ARHGAP21, ARHGAP22, ARHGAP27, ARHGAP40, ARHGAP42, ARHGAP5, ARHGAP5-AS1, ARHGDIA, ARHGEF12,
ARHGEF16, ARHGEF17, ARHGEF2, ARHGEF39, ARHGEF40, ARID1B, ARID2, ARID4B, ARID5B, ARIH1, ARIH2, ARIH2OS, ARK2N, ARL15, ARL2, ARL2-SNX15, ARL2BP, ARL3, ARL4A, ARL5C, ARL6IP1, ARL6IP4, ARL6IP6, ARL8B, ARMC12,
ARMC5, ARMCX6, ARMH3, ARPC1A, ARPC3, ARPC5, ARPC5L, ARRB1, ARRB2, ARRDC3, ARSA, ARSB, ARSK, ART1, ART4, ARTN, ARV1, ARVCF, ASAH1, ASAP2, ASAP3, ASB13, ASB3, ASB6, ASB8,
ASB9P1, ASCC2, ASCL2, ASF1A, ASF1B, ASGR1, ASIC1, ASL, ASNSD1, ASPHD1, ASRGL1, ASTL, ATAD1, ATAD2, ATAD2B, ATAD5, ATCAY, ATF1, ATF4, ATF6B, ATG101, ATG13, ATG16L1, ATG16L2, ATG2A,
ATL1, ATL3, ATM, ATMIN, ATN1, ATOH7, ATOSA, ATOSB, ATOX1, ATP10D, ATP13A1, ATP1B1, ATP1B2, ATP1B3, ATP2B4, ATP5F1D, ATP5F1E, ATP5MC2, ATP5MC3, ATP5ME, ATP5MG, ATP5MJ, ATP5MK, ATP6V0A1, ATP6V0A4,
ATP6V0B, ATP6V0C, ATP6V0CP3, ATP6V0D1, ATP6V0E1, ATP6V0E2, ATP6V1A, ATP6V1D, ATP6V1F, ATP6V1G1, ATP6V1G2, ATP7A, ATP7B, ATP8B2, ATP8B3, ATXN1, ATXN2L, ATXN3, ATXN7L3, ATXN7L3B, AUP1, AURKAIP1, AVPI1, AVPR1A, AXDND1,
AZGP1P1, AZI2, AZIN1, AZIN2, B2M, B3GALNT2, B3GALT4, B3GALT6, B3GAT2, B3GLCT, B3GNT7, B3GNT8, B3GNT9, B4GALNT1, B4GALT3, B4GALT4, B4GALT6, BACC1, BACH2, BAG1, BAG3, BAHD1, BAIAP2, BAIAP2L1, BAK1,
BAMBI, BANF1, BANP, BASP1, BASP1-AS1, BATF2, BATF3, BAX, BAZ1B, BAZ2A, BBIP1, BBS10, BBS12, BBS2, BBS5, BCAM, BCAP29, BCAP31, BCAR3, BCAS2, BCAS4, BCAT1, BCAT2, BCKDHB, BCL11A,
BCL11B, BCL2, BCL2L1, BCL2L11, BCL2L13, BCL6B, BCLAF1, BCO2, BCR, BCRP2, BCS1L, BDH2, BDNF-AS, BDP1, BECN1, BEND3, BEND6, BEST4, BGN, BHLHE40, BHLHE41, BHMT, BICD2, BICDL1, BICDL3P,
BICRA, BICRAL, BID, BIRC2, BIRC3, BIRC7, BIVM, BLID, BLM, BLOC1S1, BLOC1S1-RDH5, BLOC1S3, BLOC1S5, BLOC1S5-TXNDC5, BLTP2, BLTP3A, BLVRB, BMF, BMP1, BMP8B, BNIP1, BNIP2, BOD1, BOD1L1, BOLA3,
BOLA3-DT, BPGM, BPI, BPIFA2, BPNT1, BPTF, BRAF, BRAP, BRAT1, BRD4, BRD8, BRF2, BRI3BP, BRPF3, BRSK2, BRWD1, BRWD1-AS1, BRWD3, BTBD1, BTBD17, BTBD18, BTC, BTD, BTF3, BTG1,
BTN2A3P, BYSL, BZW1, C10orf71, C11orf16, C11orf24, C11orf71, C11orf86, C12orf42, C12orf57, C12orf71, C14orf119, C14orf132, C15orf40, C16orf86, C16orf95, C17orf100, C17orf75, C18orf54, C19orf12, C19orf25, C1GALT1, C1orf115, C1orf116, C1orf122,
C1orf174, C1orf210, C1orf220, C1orf35, C1orf50, C1orf52, C1orf54, C1orf56, C1QB, C1QBP, C1QC, C1QL4, C1R, C1RL, C1RL-AS1, C1S, C20orf141, C20orf203, C20orf96, C21orf58, C2CD3, C2CD5, C2orf42, C2orf66, C2orf81,
C3orf18, C3orf36, C3orf49, C4orf46, C5orf22, C6orf52, C6orf89, C8G, C9orf163, C9orf40, C9orf50, CA11, CA13, CA14, CA2, CAAP1, CAB39, CAB39L, CABLES2, CABP1, CABP7, CACNA1H, CACNA1S, CACNB3, CACNG7,
CACYBP, CAD, CAGE1, CALB2, CALCB, CALHM5, CALM2, CALR, CAMK1D, CAMKK2, CAMLG, CAMTA1, CAMTA2, CAND1, CAPG, CAPN1, CAPN5, CAPN7, CAPNS1, CAPRIN2, CARD6, CARD9, CARHSP1, CARINH, CARM1,
CARMIL1, CARMIL2, CARNMT1, CARS1, CASC2, CASKIN1, CASKIN2, CASP10, CASP2, CASP3, CASP6, CASP7, CASP8, CASP9, CASQ1, CASTOR1, CATIP, CATSPER4, CATSPERD, CATSPERG, CATSPERZ, CAV1, CBFA2T3, CBFB, CBL,
CBLL1, CBLN2, CBR4, CBS, CBX2, CBX4, CBX6, CBY3, CC2D1B, CC2D2B, CCBE1, CCDC102A, CCDC107, CCDC110, CCDC117, CCDC12, CCDC124, CCDC127, CCDC137, CCDC142, CCDC144A, CCDC144BP, CCDC144CP, CCDC148, CCDC149,
CCDC150, CCDC163, CCDC171, CCDC175, CCDC184, CCDC24, CCDC28B, CCDC42, CCDC43, CCDC47, CCDC59, CCDC6, CCDC63, CCDC66, CCDC69, CCDC7, CCDC71L, CCDC73, CCDC80, CCDC83, CCDC85A, CCDC85B, CCDC87, CCDC88A, CCDC88B,
CCDC88C, CCDC92, CCDC93, CCDC97, CCER1, CCL1, CCL25, CCL27, CCL8, CCN1, CCNA2, CCNB2, CCND1, CCNDBP1, CCNF, CCNG1, CCNL2, CCNT1, CCNT2, CCP110, CCPG1, CCR1, CCR10, CCRL2, CCS,
CCSAP, CCSER2, CCT2, CCT3, CCT6A2P, CCT7, CCZ1, CCZ1B, CD14, CD160, CD164, CD22, CD274, CD276, CD2AP, CD2BP2, CD300LB, CD300LG, CD320, CD55, CD58, CD59, CD6, CD80, CD82,
CD83, CD84, CD8A, CDADC1, CDAN1, CDC123, CDC14A, CDC14B, CDC20, CDC20B, CDC25B, CDC26, CDC27, CDC34, CDC37, CDC37L1, CDC40, CDC42BPA, CDC42BPG, CDC42EP1, CDC42EP2, CDC42EP4, CDC42SE1, CDC42SE2, CDC7,
CDC73, CDCA3, CDCA4, CDCA8, CDH22, CDH23, CDH24, CDIPT, CDK11A, CDK11B, CDK13, CDK14, CDK17, CDK2AP1, CDK3, CDK5, CDK5RAP1, CDK5RAP3, CDK8, CDK9, CDKL4, CDKN1C, CDKN2C, CDKN2D, CDON,
CDR2L, CDRT15P3, CDS2, CDX1, CDYL2, CEACAM1, CEACAM18, CEACAM3, CEACAM5, CEACAM6, CEACAM8, CEBPA, CEBPB, CEBPD, CEBPE, CEBPG, CECR3, CELA3A, CELF1, CELF3, CELF5, CELSR2, CELSR3, CEMIP, CEMIP2,
CENATAC, CEND1, CENPB, CENPC, CENPH, CENPL, CENPM, CENPN, CENPO, CENPS, CENPS-CORT, CEP104, CEP120, CEP135, CEP152, CEP162, CEP192, CEP350, CEP43, CEP57L1, CEP63, CEP70, CEP85, CEP95, CERCAM,
CERS1, CES3, CETN1, CETN4P, CFAP126, CFAP20, CFAP206, CFAP276, CFAP299, CFAP418, CFAP52, CFAP58, CFAP68, CFAP69, CFAP77, CFAP97D1, CFL1, CFL1P1, CFLAR, CFLAR-AS1, CGB1, CGB2, CGB7, CGRRF1, CHAF1A,
CHCHD10, CHCHD4, CHCHD5, CHCHD6, CHD1L, CHD2, CHD9, CHDH, CHEK1, CHGB, CHMP1B, CHMP4C, CHMP5, CHN1, CHP1, CHPT1, CHRM1, CHRNA7, CHRND, CHRNE, CHST11, CHST12, CHST13, CHST2, CHUK,
CIAO1, CIAO2A, CIAO3, CIART, CIB1, CIB2, CIC, CILK1, CILP, CIMAP3, CIMIP5, CIROZ, CIRSR, CISH, CITED2, CITED4, CIZ1, CKAP2, CKB, CKLF, CKLF-CMTM1, CLASP2, CLCF1, CLCN2, CLCN3,
CLCNKB, CLDN1, CLDN2, CLDN23, CLDN6, CLEC11A, CLEC12B, CLGN, CLIC4, CLIP1, CLN3, CLOCK, CLPB, CLSPN, CLTA, CLTB, CLTCL1, CLU, CLUL1, CMC2, CMIP, CMKLR1, CMPK1, CMPK2, CMTM3,
CMTM4, CMTM8, CNDP2, CNEP1R1, CNIH1, CNKSR1, CNKSR3, CNNM2, CNNM3, CNNM4, CNOT10, CNOT11, CNOT4, CNOT6L, CNOT8, CNPPD1, CNPY1, CNPY2, CNTFR, CNTNAP1, COA1, COBL, COBLL1, COG1, COG2,
COG3, COG6, COG8, COIL, COL11A1, COL12A1, COL13A1, COL14A1, COL16A1, COL1A1, COL1A2, COL20A1, COL22A1, COL23A1, COL26A1, COL27A1, COL5A1, COL6A4P1, COL8A2, COL9A2, COLEC11, COLGALT2, COMMD2, COMMD7, COMMD8,
COMT, COMTD1, COPS4, COPS5, COPS7B, COPS8, COPZ1, COQ10A, COQ2, COQ6, CORIN, CORO1C, CORO2A, COX11, COX14, COX18, COX20, COX6A1, COX6B2, COX7A2L, COX7B, COX8C, COXFA4L2, COXFA4L3, CPA1,
CPEB1, CPEB3, CPEB4, CPED1, CPLANE2, CPNE1, CPNE2, CPNE3, CPNE4, CPNE5, CPNE7, CPNE8, CPPED1, CPS1-IT1, CPSF1, CPT2, CPZ, CR2, CRABP2, CRACR2A, CRADD, CRAT, CRB2, CRBN, CRCP,
CREB3, CREB3L1, CREB3L2, CREB3L4, CREBZF, CRELD1, CREM, CRH, CRIP1, CRIP3, CRIPT, CRK, CRKL, CRLF3, CRMA, CRNDE, CRPPA, CRY1, CRYAA, CRYBB2P1, CRYM, CRYZ, CS, CSDC2, CSDE1,
CSF2, CSF3, CSGALNACT2, CSH2, CSHL1, CSK, CSMD3, CSNK1A1, CSNK1G1, CSPP1, CSRNP1, CSRP2, CST9, CSTB, CSTF2, CSTF3, CT45A1, CT45A6, CT55, CT62, CTBP2, CTCF, CTCFL, CTDNEP1, CTDSPL2,
CTHRC1, CTNNA1, CTNNA3, CTNND1, CTPS1, CTR9, CTSA, CTSL, CTSO, CTTNBP2NL, CTU1, CTXN1, CUL5, CUL7, CUTA, CUX1, CUX2, CWF19L2, CXADR, CXCL1, CXCL12, CXCL2, CXCL3, CXorf58, CXorf66,
CXXC1, CXXC5, CYB561, CYB561D1, CYB561D2, CYB5D1, CYB5R1, CYB5R4, CYC1, CYP17A1, CYP1A1, CYP1B1, CYP20A1, CYP26A1, CYP3A7, CYP46A1, CYP4V2, CYP51A1, CYP7B1, CYREN, CYRIB, CYSTM1, D2HGDH, DAAM1, DAAM2,
DAB1, DAB2, DACT3, DAD1, DAGLA, DALRD3, DAPK1, DAPK2, DAPK3, DARS2, DAZAP1, DAZAP2, DBIL5P, DBNDD1, DBP, DCAF10, DCAF12, DCAF13, DCAF17, DCAF5, DCAF8, DCANP1, DCBLD1, DCHS2, DCLRE1B,
DCLRE1C, DCTD, DCTN1, DCTN6, DCTPP1, DCUN1D2, DCUN1D4, DCXR, DDAH1, DDAH2, DDB1, DDHD2, DDIAS, DDIT3, DDIT4, DDOST, DDX10, DDX11, DDX11L10, DDX18, DDX20, DDX21, DDX23, DDX27, DDX28,
DDX3X, DDX42, DDX46, DDX47, DDX5, DDX52, DDX55, DDX6, DDX60, DEAF1, DECR1, DECR2, DEF6, DEF8, DEFB121, DEFB123, DEFB132, DEK, DENND1B, DENND1C, DENND3, DENND4B, DENR, DEPDC1, DEPDC1B,
DEPP1, DEPTOR, DESI2, DET1, DFFB, DGAT1, DGAT2, DGCR2, DGCR5, DGCR6, DGCR6L, DGKA, DGKD, DGKE, DGKH, DHFR, DHRS13, DHRS4, DHRS4-AS1, DHRS7, DHTKD1, DHX29, DHX34, DHX35, DHX8,
DHX9, DIAPH1, DIP2A, DIP2B, DIPK1A, DIPK1B, DIPK2A, DIRC3, DISP2, DISP3, DKK1, DKK2, DKKL1, DLEC1, DLG4, DLG5, DLK2, DLL3, DLL4, DLX1, DLX2, DLX3, DMAC2, DMAC2L, DMPK,
DMTN, DNAAF1, DNAAF2, DNAAF3, DNAH7, DNAJB2, DNAJB5, DNAJB8-AS1, DNAJC1, DNAJC11, DNAJC14, DNAJC16, DNAJC17, DNAJC21, DNAJC22, DNAJC7, DNASE1, DNASE2, DNER, DNLZ, DNM1, DNM1L, DNM2, DNMBP, DNMT3A,
DNPEP, DNPH1, DNTTIP1, DOC2GP, DOCK11, DOCK3, DOCK5, DOCK6, DOCK8, DOCK8-AS1, DOCK9, DOK2, DOK3, DONSON, DOP1A, DPAGT1, DPF1, DPH1, DPH7, DPP3, DPP7, DPP8, DPP9, DPY19L1, DPYSL5,
DRAM1, DRC12, DRC2, DRC5, DRC8, DRD1, DROSHA, DSC2, DSCR4, DSCR8, DSE, DSN1, DSTYK, DTD1, DTL, DTWD2, DTX4, DUS2, DUSP1, DUSP11, DUSP12, DUSP13B, DUSP14, DUSP16, DUSP18,
DUSP22, DUSP23, DUSP3, DUSP7, DVL1, DYNC1LI2, DYNC2H1, DYNC2I1, DYNLL1, DYNLL2, DYRK2, DYRK3, DYSF, DZIP1L, E2F1, E2F2, E2F3, E4F1, EAF1, EARS2, ECD, ECE2, ECI1, ECM2, ECSIT,
EDAR, EDN1, EDN2, EEA1, EEF1A2, EEF1D, EEF2, EEF2K, EEIG2, EEPD1, EFCAB11, EFCAB13, EFHD1, EFNA3, EFNA4, EFNB1, EFNB2, EGFEM1P, EGLN2, EGR1, EGR2, EGR3, EHBP1L1, EHD1, EHD2,
EHD4, EI24, EID2, EID2B, EIF1, EIF1AD, EIF1B, EIF2B4, EIF2B5, EIF2D, EIF2S1, EIF2S3, EIF3F, EIF3G, EIF3J, EIF4E, EIF4E2, EIF4EBP1, EIF4EBP2, EIF4EBP3, EIF4ENIF1, EIF5, EIF5B, ELAPOR1, ELAPOR2,
ELAVL3, ELF3, ELF5, ELFN1, ELFN2, ELK4, ELL, ELL2, ELL3, ELMO3, ELMOD1, ELMOD2, ELN, ELOA2, ELOF1, ELOVL1, ELOVL2, ELOVL4, ELOVL5, ELP1, ELP5, ELP6, EMC1, EMC4, EMC9,
EME2, EMID1, EMILIN2, EML3, EMP2, EMSY, ENC1, ENDOD1, ENDOG, ENKD1, ENO1, ENO1-AS1, ENOPH1, ENOSF1, ENPP1, ENTPD4, ENTREP3, EOGT, EOLA2, EPAS1, EPB41L4A, EPB41L4A-AS1, EPB41L4B, EPB42, EPC1,
EPCIP-AS1, EPHA1, EPHA10, EPHA2, EPHA4, EPHB1, EPHB3, EPHB4, EPHB6, EPHX1, EPM2AIP1, EPN3, EPOP, EPOR, EPRS1, EPX, ERAP1, ERBB2, ERBB3, ERBIN, ERCC4, ERCC5, ERCC6, EREG, ERF,
ERI2, ERICH3, ERLEC1, ERLIN2, ERMN, ERMP1, ERO1B, ERP29, ERRFI1, ESAM, ESCO1, ESPL1, ESPN, ESR2, ESRP1, ESRRA, ESS2, ESYT1, ESYT2, ETFDH, ETS2, ETV1, ETV5, ETV7, EVA1B,
EVC, EVC2, EVI5L, EXD1, EXD3, EXO1, EXOC2, EXOC3L4, EXOG, EXOSC3, EXOSC6, EXOSC8, EXT2, EXTL3, EYA1, EYA3, F10, F11R, F2R, F2RL1, F2RL3, F5, FAABTP, FAAP100, FADS1,
FADS3, FADS6, FAF1, FAF2, FAHD2A, FAIM2, FAM107A, FAM117A, FAM120A, FAM120AOS, FAM124B, FAM131B, FAM131C, FAM133B, FAM13B, FAM149B1, FAM156A, FAM161B, FAM162A, FAM167A, FAM167B, FAM168A, FAM171A2, FAM174C, FAM184A,
FAM193B, FAM194C, FAM199X, FAM204A, FAM215A, FAM216A, FAM217B, FAM220A, FAM222A, FAM225A, FAM225B, FAM234A, FAM241B, FAM32A, FAM3C, FAM41C, FAM43A, FAM50B, FAM53B, FAM53C, FAM66B, FAM66C, FAM66D, FAM76A, FAM78A,
FAM78B, FAM89B, FAM8A1, FAM9B, FANCF, FANCI, FAR1, FARP2, FASN, FASTKD4, FAT1, FBH1, FBL, FBN3, FBXL14, FBXL19-AS1, FBXL2, FBXL8, FBXL9P, FBXO11, FBXO16, FBXO17, FBXO30, FBXO31, FBXO32,
FBXO34, FBXO38, FBXO4, FBXO42, FBXO43, FBXO46, FBXO6, FBXO7, FBXW5, FCHO1, FCHO2, FCHSD2, FCN3, FDPS, FDX1, FDXACB1, FEM1A, FEM1B, FER, FERMT3, FES, FFAR1, FGD6, FGF1, FGF13,
FGF16, FGF17, FGF18, FGF19, FGF7, FGF8, FGF9, FGFBP2, FGFBP3, FGFR4, FGFRL1, FHIP1A, FHOD1, FHOD3, FIBCD1, FIBP, FICD, FIG4, FIGLA, FIMP1, FIS1, FITM2, FJX1, FKBP10, FKBP5,
FKBP7, FKBP8, FKBPL, FLJ13224, FLJ25758, FLJ33534, FLJ36777, FLJ41941, FLJ42351, FLJ44511, FLJ45513, FLNA, FLNB, FLOT2, FLT3LG, FLT4, FLVCR2, FMC1, FMNL3, FMO4, FNBP1, FNDC1, FNDC3B, FNDC5, FNDC8,
FNIP1, FNTB, FOSB, FOXA1, FOXA2, FOXA3, FOXD2, FOXG1, FOXH1, FOXJ2, FOXK1, FOXL2, FOXL2NB, FOXN2, FOXO1, FOXO4, FOXS1, FPGS, FRA10AC1, FRAT2, FRG1, FRG1BP, FRMD3, FRMD4B, FRMD6-AS1,
FRS2, FRS3, FSBP, FSCB, FSIP2, FST, FSTL3, FSTL4, FTCDNL1, FTSJ1, FTSJ3, FTX, FUBP1, FUCA1, FUCA2, FUNDC1, FUT2BP, FUT4, FUT8, FUZ, FXN, FXR1, FXR2, FXYD3, FXYD5,
FXYD7, FYB2, FYN, FYTTD1, FZD4, FZD5, FZD7, FZD8, FZR1, G3BP1, G6PC3, G6PD, GAA, GAB1, GAB2, GAB3, GABARAP, GABBR2, GABPB2, GABRA5, GABRB1, GAD1, GADD45B, GADD45G, GADL1,
GAK, GALE, GALK1, GALNS, GALNT10, GALNT11, GALNT16, GALNT18, GALNT2, GALNT4, GALR2, GALT, GAMT, GAPVD1, GAREM1, GAREM2, GARIN1A, GAS1, GAS2L1, GAS6, GASK1B, GATA3, GATA6, GATAD1, GATAD2A,
GATAD2B, GATB, GBA1, GBA1LP, GBE1, GBX1, GCFC2, GCG, GCH1, GCHFR, GCLC, GCLM, GDAP1L1, GDAP2, GDE1, GDF1, GDF15, GDF5, GDF6, GDF7, GDF9, GDPD1, GDPD3, GDPD5, GDPGP1,
GEM, GEMIN4, GFER, GFI1, GFI1B, GFM1, GFM2, GFOD1, GGA1, GGA3, GGNBP1, GGNBP2, GGPS1, GGT6, GGT7, GGTA1P, GGTLC2, GH1, GH2, GHITM, GHR, GIGYF1, GIMAP1, GIMAP1-GIMAP5, GINM1,
GINS2, GINS4, GIPC3, GJA10, GJC1, GJC3, GJD3, GLA, GLB1L2, GLB1L3, GLCE, GLE1, GLI1, GLI2, GLIPR1L1, GLIPR1L2, GLIPR2, GLIS2, GLMN, GLOD5, GLP2R, GLRA1, GLTPD2, GLUD2, GLUL,
GMFB, GMIP, GMPPA, GMPR, GMPS, GNA12, GNAS, GNAS-AS1, GNAT1, GNAZ, GNB1L, GNPDA1, GNPDA2, GNPTAB, GNRHR2, GOLGA1, GOLM1, GOLT1A, GON7, GOPC, GORASP2, GOSR1, GOT1L1, GOT2, GP1BB,
GPAA1, GPAT4, GPATCH1, GPATCH4, GPBP1L1, GPC6, GPER1, GPKOW, GPN3, GPR108, GPR142, GPR148, GPR155, GPR156, GPR157, GPR160, GPR161, GPR3, GPR35, GPR37L1, GPR55, GPRASP2, GPRC5B, GPRIN1, GPS2,
GPSM2, GPX8, GRAMD1C, GRB2, GREB1, GRIK3, GRIK4, GRIN2A, GRIN2D, GRIN3B, GRK2, GRK4, GRK5, GRK6, GRM8, GRN, GRPR, GRSF1, GRWD1, GSDMB, GSDME, GSE1, GSPT1, GSS, GSTA2,
GSTA4, GSTP1, GTF2F1, GTF2H2C, GTF2H2C_2, GTF2I, GTF3A, GTPBP10, GTPBP3, GTPBP4, GUCY1A2, GUCY2EP, GUK1, GULP1, GUSB, GUSBP1, GUSBP2, GUSBP4, GXYLT1, GYG1, GYPB, GYS1, H1-10, H1-10-AS1, H19,
H2AC20, H2AC21, H2AC25, H2AC8, H2AX, H2AZ1, H2AZ2, H2BC21, H2BC26, H2BC8, H3-3A, H3-3B, H3C12, H3P6, H4C2, H4C3, H4C4, H4C5, H6PD, HACE1, HACL1, HACL2, HADHA, HADHB, HAO2,
HAPLN2, HAPLN3, HARBI1, HAS2, HAS3, HAUS3, HAUS6, HAUS7, HAX1, HBEGF, HBP1, HBQ1, HCFC1R1, HCG11, HCG25, HCN2, HCN3, HCRT, HCRTR1, HDAC10, HDAC11, HDAC3, HDAC5, HDAC7, HDAC9,
HDDC3, HDGFL3, HDHD5, HDHD5-AS1, HDLBP, HEATR3, HEATR6, HEBP1, HEBP2, HECTD1, HELB, HELQ, HELZ, HELZ2, HERC6, HERPUD1, HES1, HES3, HES4, HES5, HES6, HEXB, HEXD, HEXIM1, HEXIM2,
HEYL, HFE, HGFAC, HGSNAT, HHEX, HIBADH, HIBCH, HIC1, HIF1AN, HIF3A, HILPDA, HINT1, HINT2, HINT3, HIPK1, HIPK2, HIRA, HLCS, HM13, HMCN1, HMG20A, HMGA1, HMGB3P1, HMGCR, HMGN2,
HMGXB3, HMMR, HMOX2, HMSD, HNF1A-AS1, HNRNPA3, HNRNPDL, HNRNPF, HNRNPH1, HNRNPH2, HNRNPH3, HNRNPLL, HNRNPU, HNRNPUL1, HOATZ, HOMER3, HOOK2, HOXA10, HOXA10-HOXA9, HOXA9, HOXB5, HOXC10, HOXC4, HOXC5, HOXC6,
HOXC9, HOXD12, HPCA, HPCAL1, HPD, HPS1, HPX, HROB, HS1BP3, HS3ST2, HS3ST3B1, HSD17B1, HSD17B10, HSD17B14, HSD17B4, HSD17B6, HSD17B7, HSD3B7, HSDL1, HSDL2, HSF2, HSP90AB1, HSPA13, HSPA4L, HSPB6,
HSPB7, HSPH1, HTR1A, HTR1E, HTR3B, HTR6, HTR7, HTR7P1, HTRA2, HTT, HTT-AS, HUNK, HYAL2, HYAL3, HYCC1, HYCC2, HYKK, HYOU1, IARS1, IBA57, ICA1L, ICAM1, ICAM4, ICAM5, ICOSLG,
IDE, IDH1, IDS, IDUA, IER2, IER3, IFFO1, IFI27L2, IFI35, IFI6, IFIH1, IFITM2, IFITM5, IFNAR2, IFNG, IFNGR2, IFT22, IFT25, IFT38, IFT46, IFT74, IGBP1, IGF2, IGF2BP1, IGF2BP2,
IGF2R, IGFBP3, IGFBP4, IGFBP5, IGFBP6, IGFLR1, IGSF11, IGSF22, IGSF9, IKBIP, IKBKE, IKZF2, IKZF3, IL11RA, IL12A, IL12B, IL13RA2, IL17C, IL17RB, IL19, IL1RAPL2, IL20, IL27, IL27RA, IL36B,
IL36R, IL6, IL6R, IL6ST, ILF2, ILF3, ILK, IMMP2L, IMMT, IMP3, IMP4, IMPA2, INAVA, INCENP, ING2, ING5, INHBE, INIP, INKA1, INKA2, INO80, INO80D, INPP5A, INPP5D, INPP5E,
INPP5K, INSL6, INSM2, INSR, INSRR, INSYN2B, INTS1, INTS10, INTS14, INTS3, INTS7, INTS8, IPO13, IPO7, IPO8, IPO9, IQCE, IQGAP2, IRAG1, IRAG1-AS1, IRAK1BP1, IRAK2, IRAK4, IREB2, IRF1,
IRF2BPL, IRF9, IRGM, IRGQ, IRS1, IRS2, IRX4, IRX5, IRX6, ISCU, ISG15, ISG20, ISG20L2, ISLR2, ISOC1, IST1, ISY1, ISY1-RAB43, ISYNA1, ITFG2, ITGA10, ITGA2, ITGA3, ITGA6, ITGA9,
ITGAV, ITGB3, ITGB8, ITLN1, ITLN2, ITM2B, ITM2C, ITPR1, ITPR2, ITPRID2, ITPRIPL2, IVNS1ABP, IWS1, IZUMO4, JADE1, JADE2, JADE3, JAG1, JAG2, JAGN1, JAK2, JAML, JKAMP, JMJD6, JMJD7,
JMJD7-PLA2G4B, JMJD8, JPH1, JRK, JUN, JUP, KAT2B, KAT5, KAT8, KATNB1, KATNBL1, KAZALD1, KAZN, KBTBD3, KCNA2, KCNA7, KCNAB2, KCNB1, KCNC3, KCND1, KCND2, KCNE1, KCNG3, KCNH1, KCNH3,
KCNH4, KCNH8, KCNJ11, KCNJ18, KCNJ2, KCNJ5-AS1, KCNJ6, KCNJ8, KCNK12, KCNK13, KCNK15, KCNK5, KCNN4, KCNQ1OT1, KCNQ3, KCNS1, KCNS3, KCNT1, KCTD11, KCTD15, KCTD18, KCTD19, KCTD20, KCTD6, KCTD8,
KDELR1, KDELR2, KDELR3, KDF1, KDM1A, KDM1B, KDM3B, KDM5C, KDM6B, KDM7A, KEL, KHDC1, KHDRBS3, KHK, KHSRP, KIAA0232, KIAA0319L, KIAA0513, KIAA1143, KIAA1191, KIAA1328, KIAA1549L, KIAA1671, KIF13A, KIF14,
KIF15, KIF18B, KIF1B, KIF20A, KIF20B, KIF21A, KIF21B, KIF22, KIF25, KIF26A, KIF26B, KIF27, KIF9, KIFAP3, KIFBP, KIFC2, KIRREL1, KISS1R, KIT, KIZ, KLC2, KLC3, KLF1, KLF14, KLF16,
KLF6, KLHDC10, KLHDC8B, KLHDC9, KLHL12, KLHL15, KLHL18, KLHL20, KLHL21, KLHL22, KLHL23, KLHL24, KLHL27, KLHL30, KLHL35, KLHL7, KLHL8, KLK10, KLK12, KMO, KMT2A, KMT2D, KMT2E, KMT5A, KMT5B,
KMT5C, KNL1, KPNA3, KPNA6, KPTN, KRABD5, KREMEN2, KRI1, KRIT1, KRT17, KRT82, KRT8P41, KRTAP10-4, KRTAP5-10, KRTAP5-5, KRTAP7-1, KRTCAP2, L2HGDH, L3HYPDH, L3MBTL1, LACTB, LACTB2, LAMA5, LAMB2, LAMC1,
LAMC3, LAMTOR1, LAMTOR2, LAMTOR4, LANCL3, LAPTM4A, LAPTM4B, LARGE2, LARP1B, LARP7, LASP1, LBH, LBX2, LCA5L, LCAT, LCE1F, LCE3A, LCN10, LCN15, LCN2, LCN8, LCOR, LCORL, LCTL, LDAF1,
LDHC, LDLR, LDLRAD4, LEMD3, LENEP, LENG1, LEO1, LEPR, LEPROT, LETM1, LETM2, LETMD1, LGALS8-AS1, LGI4, LGR6, LHB, LHFPL7, LHX4, LIAT1, LIG3, LIMD1, LIMK2, LIN54, LIN7C, LINC00160,
LINC00173, LINC00207, LINC00226, LINC00229, LINC00240, LINC00254, LINC00273, LINC00324, LINC00339, LINC00466, LINC00475, LINC00482, LINC00518, LINC00526, LINC00574, LINC01011, LINC01194, LINC01465, LINC01558, LINC01588, LINC01600, LINC01621, LINC01963, LINC02210, LINC02716,
LINC02870, LINC02875, LINC02908, LINC02913, LINC03040, LINC03122, LINGO1, LIPT1, LIX1, LKAAEAR1, LLGL2, LMAN2L, LMBR1, LMBR1L, LMBRD1, LMNTD2, LMO1, LMOD1, LMOD3, LMTK2, LNPEP, LNX2, LOC100128076, LOC100128164, LOC100128239,
LOC100129361, LOC100129518, LOC100130417, LOC100130950, LOC100130987, LOC100131655, LOC100132111, LOC100132352, LOC100132356, LOC100133286, LOC100190940, LOC100192426, LOC100268168, LOC100287042, LOC100287944, LOC100288069, LOC100288181, LOC100288814, LOC100289561, LOC100499194, LOC100505478, LOC100505549, LOC100505622, LOC100505658, LOC100505666,
LOC100505795, LOC100506023, LOC100506368, LOC100506469, LOC100506474, LOC100506746, LOC100507194, LOC100507373, LOC100507377, LOC100507501, LOC100507577, LOC100507600, LOC100630918, LOC100630923, LOC100652770, LOC113230, LOC145783, LOC148413, LOC150776, LOC151174, LOC153684, LOC154449, LOC154761, LOC200772, LOC256880,
LOC283194, LOC283335, LOC283731, LOC284009, LOC284080, LOC284632, LOC284837, LOC284950, LOC285626, LOC285740, LOC285847, LOC286059, LOC286190, LOC344967, LOC388553, LOC389247, LOC391322, LOC400927, LOC439994, LOC440028, LOC440117, LOC440600, LOC440700, LOC63930, LOC642236,
LOC642852, LOC643387, LOC643923, LOC644838, LOC645513, LOC646938, LOC648691, LOC653486, LOC727710, LOC728084, LOC728730, LOC728743, LOC728752, LOC729609, LOC730101, LOC730102, LOC730668, LOC81691, LOC91450, LOC93622, LONP1, LONRF2, LOXHD1, LOXL1, LPA,
LPAR1, LPCAT1, LPCAT3, LPCAT4, LPGAT1, LPIN1, LPIN3, LPXN, LRCH1, LRFN2, LRFN3, LRFN4, LRIF1, LRIG2, LRP1, LRP10, LRP11, LRP2, LRP4, LRRC10B, LRRC2, LRRC20, LRRC36, LRRC37A3, LRRC3C,
LRRC41, LRRC42, LRRC46, LRRC47, LRRC4C, LRRC59, LRRC61, LRRC71, LRRFIP2, LRRK1, LRRN3, LRRTM3, LRWD1, LSG1, LSM11, LSM4, LSMEM1, LSR, LSS, LTAP1, LTB4R2, LTBP1, LTBP2, LTC4S, LUC7L2,
LUZP1, LY6K, LYAR, LYL1, LYN, LYPD6B, LYRM9, LYSMD3, LZIC, LZTR1, LZTS2, M6PR, MACC1, MACF1, MACROH2A2, MAD2L1, MADCAM1, MAF, MAFA, MAFB, MAFG, MAFG-AS1, MAGEA8, MAGEB2, MAGED1,
MAGEL2, MALL, MAML2, MAML3, MAN1A1, MAN1C1, MAN2A1, MAN2A2, MAN2B2, MAN2C1, MANSC1, MAP1B, MAP1LC3B, MAP1LC3C, MAP2, MAP2K1, MAP2K7, MAP3K10, MAP3K12, MAP3K13, MAP3K14, MAP3K20, MAP3K3, MAP3K4, MAP3K5,
MAP3K6, MAP4, MAP4K2, MAP4K3, MAP4K4, MAP4K5, MAP7, MAPK1, MAPK14, MAPK1IP1L, MAPK6, MAPK8IP1, MAPK8IP3, MAPK9, MAPKAPK3, MAPKBP1, MAPT, MARCHF2, MARCHF3, MARCHF5, MARCHF7, MARCHF9, MARCKS, MARCKSL1, MARF1,
MARK2, MARK2P9, MARK3, MARS1, MASTL, MAT1A, MAT2A, MAT2B, MATCAP1, MATN1, MATN2, MATN4, MATR3, MAVS, MAX, MAZ, MB, MBD1, MBD3, MBD5, MBD6, MBLAC2, MBOAT1, MBOAT7, MBTPS2,
MC1R, MC3R, MC5R, MCCC2, MCFD2, MCIDAS, MCM10, MCM3AP, MCM3AP-AS1, MCMBP, MCRS1, MCTP1, MDC1, MDGA1, MDH2, MDM2, MDP1, MEAF6, MEAK7, MECOM, MECR, MED11, MED13, MED13L, MED14,
MED17, MED18, MED20, MED22, MED23, MED25, MED31, MED4, MEF2D, MEGF10, MEGF11, MEGF8, MELTF, MELTF-AS1, MERTK, MESD, MESP1, MESP2, MEST, MET, METAP1, METAP1D, METTL16, METTL17, METTL21A,
METTL23, METTL25, METTL25B, METTL2A, METTL2B, METTL5, METTL6, METTL8, MEX3B, MEX3C, MFF, MFGE8, MFSD1, MFSD8, MGA, MGAT4A, MGAT5B, MGC12916, MGC16275, MGC72080, MGRN1, MICAL1, MICAL2, MICAL3, MIDN,
MIEN1, MIF, MIF4GD, MIMS1, MINDY1, MINDY2, MINPP1, MIPEP, MIPOL1, MIR1-1, MIR1-1HG, MIR100HG, MIR101-1, MIR1181, MIR1224, MIR1226, MIR1228, MIR1237, MIR124-3, MIR1245A, MIR1245B, MIR1252, MIR126, MIR1260B, MIR1287,
MIR129-1, MIR1293, MIR1306, MIR130A, MIR130B, MIR1322, MIR1324, MIR138-1, MIR141, MIR142, MIR143, MIR144, MIR145, MIR148A, MIR148B, MIR153-1, MIR1538, MIR17, MIR17HG, MIR181C, MIR184, MIR18A, MIR1908, MIR191, MIR1915,
MIR1915HG, MIR193A, MIR196B, MIR197, MIR19A, MIR200C, MIR202, MIR20A, MIR22, MIR22HG, MIR24-1, MIR25, MIR26A1, MIR2861, MIR29A, MIR301B, MIR3074, MIR3124, MIR3128, MIR3130-1, MIR3130-2, MIR3131, MIR3155A, MIR3155B, MIR3158-1
